Disease: transient bullous dermolysis of the newborn
Species: Xenopus tropicalis
Database: Alliance of Genome Resources disease annotations
Description: An epidermolysis bullosa dystrophica characterized by generalized blistering at birth that usually regresses by 6 to 24 months of age that has material basis in heterozygous, compound heterozygous or homozygous mutation in COL7A1 on chromosome 3p21.31.
Identifier: DOID:0111345
Synonyms: DEB-BDN; DEB, bullous dermolysis of the newborn; dystrophic epidermolysis bullosa, dominant neonatal; dystrophic epidermolysis bullosa, neonatal; epidermolysis bullosa dystrophica, dominant neonatal form; epidermolysis bullosa dystrophica, neonatal form
Parent terms: is a autosomal recessive disease; is a epidermolysis bullosa dystrophica
Evidence codes: IEA electronic annotation

Associated genes (1):
- col7a1 (collagen type VII alpha 1 chain): implicated via orthology, IEA based on COL7A1 (Hsa)
